Disease: leukemia
Species: Xenopus tropicalis
Database: Alliance of Genome Resources disease annotations
Description: A cancer that affects the blood or bone marrow characterized by an abnormal proliferation of blood cells.
Identifier: DOID:1240
Synonyms: leucocythaemia; leucocythaemias; leucocythemia; leucocythemias; leukemias
Parent terms: is a hematologic cancer; is a Neoplasms by Histologic Type
Child terms with annotated genes: chronic leukemia (6); lymphoid leukemia (257); childhood leukemia (3); myeloid leukemia (221); polycythemia vera (34)
Further genes annotated only to more specific terms: 338
Evidence codes: IEA electronic annotation

Associated genes (69):
- abo (ABO, alpha 1-3-N-acetylgalactosaminyltransferase and alpha 1-3-galactosyltransferase): implicated via orthology, IEA based on ABO (Hsa)
- abo.2 (ABO, alpha 1-3-N-acetylgalactosaminyltransferase and alpha 1-3-galactosyltransferase gene 2): implicated via orthology, IEA based on ABO (Hsa)
- abo.4 (ABO, alpha 1-3-N-acetylgalactosaminyltransferase and alpha 1-3-galactosyltransferase gene 4): implicated via orthology, IEA based on ABO (Hsa)
- ace (angiotensin I converting enzyme): implicated via orthology, IEA based on ACE (Hsa)
- acsl6 (acyl-CoA synthetase long chain family member 6): implicated via orthology, IEA based on ACSL6 (Hsa)
- akr1c2 (aldo-keto reductase family 1, member C2): implicated via orthology, IEA based on AKR1C3 (Hsa)
- akr1c3 (aldo-keto reductase family 1, member C3): implicated via orthology, IEA based on AKR1C3 (Hsa)
- akr1c4 (aldo-keto reductase family 1, member C4): implicated via orthology, IEA based on AKR1C3 (Hsa)
- alb (albumin): marker via orthology, IEA based on ALB (Hsa)
- atm (ATM serine/threonine kinase): implicated via orthology, IEA based on Atm (Rno)
- bcr (BCR, RhoGEF and GTPase activating protein): implicated via orthology, IEA based on BCR (Hsa)
- cdkn2b (cyclin-dependent kinase inhibitor 2B): implicated via orthology, IEA based on CDKN2A (Hsa)
- daxx (death-associated protein 6): marker via orthology, IEA based on DAXX (Hsa)
- dot1l (DOT1-like histone H3K79 methyltransferase): implicated via orthology, IEA based on DOT1 (Sce)
- etv6 (ETS variant transcription factor 6): implicated via orthology, IEA based on ETV6 (Hsa)
- fadd (Fas associated via death domain): implicated via orthology, IEA based on FADD (Hsa)
- fgfr1 (fibroblast growth factor receptor 1): implicated via orthology, IEA based on FGFR1 (Hsa)
- gfi1 (growth factor independent 1 transcription repressor): marker via orthology, IEA based on GFI1 (Hsa)
- gpx1 (glutathione peroxidase 1): implicated via orthology, IEA based on GPX1 (Hsa)
- gstt1 (glutathione S-transferase theta 1): implicated via orthology, IEA based on GSTT1 (Hsa)
- hoxa4 (homeobox A4): implicated via orthology, IEA based on Dfd (Dme)
- hoxa6 (homeobox A6): implicated via orthology, IEA based on abd-A (Dme)
- hoxb4 (homeobox B4): implicated via orthology, IEA based on Dfd (Dme)
- hoxc4 (homeobox C4): implicated via orthology, IEA based on Dfd (Dme)
- hras (HRas proto-oncogene, GTPase): implicated via orthology, IEA based on Ras85D (Dme)
- irf4 (interferon regulatory factor 4): marker via orthology, IEA based on IRF4 (Hsa)
- jak2 (Janus kinase 2 (a protein tyrosine kinase)): implicated via orthology, IEA based on JAK2 (Hsa)
- kras (KRAS proto-oncogene, GTPase): implicated via orthology, IEA based on Ras85D (Dme)
- krasl (KRAS proto-oncogene, GTPase like): implicated via orthology, IEA based on Ras85D (Dme)
- llgl1 (LLGL1, scribble cell polarity complex component): implicated via orthology, IEA based on l(2)gl (Dme)
- llgl2 (LLGL2, scribble cell polarity complex component): implicated via orthology, IEA based on l(2)gl (Dme)
- LOC100486059 (uncharacterized LOC100486059): implicated via orthology, IEA based on csw (Dme)
- LOC100491571 (histo-blood group ABO system transferase): implicated via orthology, IEA based on ABO (Hsa)
- LOC100491742 (histo-blood group ABO system transferase): implicated via orthology, IEA based on ABO (Hsa)
- LOC100491908 (histo-blood group ABO system transferase): implicated via orthology, IEA based on ABO (Hsa)
- LOC100492907 (histo-blood group ABO system transferase): implicated via orthology, IEA based on ABO (Hsa)
- LOC100494522 (aldo-keto reductase family 1 member C1 homolog): implicated via orthology, IEA based on AKR1C3 (Hsa)
- LOC100497157 (tubulin alpha-1A chain): implicated via orthology, IEA based on TUB3 (Sce)
- LOC101733893 (prostaglandin-E(2) 9-reductase-like): implicated via orthology, IEA based on AKR1C3 (Hsa)
- LOC101734865 (histo-blood group ABO system transferase): implicated via orthology, IEA based on ABO (Hsa)
- LOC116406435 (aldo-keto reductase family 1 member C15-like): implicated via orthology, IEA based on AKR1C3 (Hsa)
- LOC116406760 (histo-blood group ABO system transferase-like): implicated via orthology, IEA based on ABO (Hsa)
- LOC116409681 (aldo-keto reductase family 1 member C15-like): implicated via orthology, IEA based on AKR1C3 (Hsa)
- LOC734139 (novel aldo-keto reductase family 1 c (akr1c) protein): implicated via orthology, IEA based on AKR1C3 (Hsa)
- meis1 (Meis homeobox 1): implicated via orthology, IEA based on CUP9 (Sce), unc-62 (Cel)
- meis2 (Meis homeobox 2): implicated via orthology, IEA based on CUP9 (Sce), unc-62 (Cel)
- meis3 (Meis homeobox 3): implicated via orthology, IEA based on CUP9 (Sce), unc-62 (Cel)
- nqo1 (NAD(P)H dehydrogenase, quinone 1): implicated via orthology, IEA based on NQO1 (Hsa)
- nras (neuroblastoma RAS viral (v-ras) oncogene homolog): implicated via orthology, IEA based on Nras (Rno), Ras85D (Dme)
- pdgfra (platelet derived growth factor receptor alpha): implicated via orthology, IEA based on PDGFRA (Hsa)
- pknox1 (PBX/knotted 1 homeobox 1): implicated via orthology, IEA based on CUP9 (Sce)
- pknox2 (PBX/knotted 1 homeobox 2): implicated via orthology, IEA based on CUP9 (Sce), unc-62 (Cel)
- ptpn11 (protein tyrosine phosphatase, non-receptor type 11): implicated via orthology, IEA based on csw (Dme)
- ptpn11b (protein tyrosine phosphatase, non-receptor type 11, b): implicated via orthology, IEA based on csw (Dme)
- ptpn6 (protein tyrosine phosphatase non-receptor type 6): implicated via orthology, IEA based on csw (Dme)
- scrib (scribbled planar cell polarity protein): implicated via orthology, IEA based on scrib (Dme)
- stat5b (signal transducer and activator of transcription 5B): implicated via orthology, IEA based on STAT5B (Hsa)
- tp53 (tumor protein p53): marker via orthology, IEA based on TP53 (Hsa)
- tuba1al (tubulin alpha 1a like): implicated via orthology, IEA based on TUB3 (Sce)
- tuba1b (tubulin alpha 1b): implicated via orthology, IEA based on TUB3 (Sce)
- tuba1c (tubulin alpha 1c): implicated via orthology, IEA based on TUB3 (Sce)
- tuba1cl (tubulin alpha 1c like gene 1): implicated via orthology, IEA based on TUB3 (Sce)
- tuba1cl.3 (tubulin alpha 1c like, gene 3): implicated via orthology, IEA based on TUB3 (Sce)
- tuba1l (tubulin alpha 1 like): implicated via orthology, IEA based on TUB3 (Sce)
- tuba4a (tubulin alpha 4a): implicated via orthology, IEA based on TUB3 (Sce)
- tuba5 (tubulin alpha 5): implicated via orthology, IEA based on TUB3 (Sce)
- tubal3 (tubulin alpha like 3 gene 1): implicated via orthology, IEA based on TUB3 (Sce)
- XB22062350 (provisional ortholog of N-acetyltransferase 2): implicated via orthology, IEA based on NAT2 (Hsa)
- XB5895996 (provisional ortholog of carbonyl reductase 1): implicated via orthology, IEA based on AKR1C3 (Hsa)
